# ZNF292 (zinc finger protein 292)

Organism: Homo sapiens
Source: ChEA3, ARCHS4 co-expression library
Content: the 300 genes whose expression follows the factor's most closely across public RNA-seq samples

Co-expressed genes (300):
TTC3, TUBA1A, BAZ2B, SOX11, WSB1, RAB1B, ANKRD36, MLLT11, NREP, U2AF2, AKAP9, RPAP2, WDR1, PHIP, TIGD1, FZD3, FSIP2, STMN1, APH1A, NACC1, CAPNS1, SZRD1, MAP1B, GSTA4, SSBP2,
LRRC59, INTU, SDF4, RUFY3, NELFB, HDGF, EIF5A, RGPD5, SHPRH, ZNF91, FLII, EIF4G1, MBD5, MGAT4B, CCDC90B, RAB5C, PRPF19, TRAF7, UPF1, GNB2, GANAB, PTPA, TNRC6B, SPATA6L, MOGS,
NUCB1, MIPOL1, PRKCSH, MARCHF6, SOX4, ODF2L, FOXG1, RUFY2, GPR137C, ZNF708, RPL29, FGF13, RAB35, MPPED2, LRRC49, TCF4, CENPB, IRAK1, ARHGDIA, ISY1-RAB43, MAGI2, FNBP1L, NKTR, RHOC, CLUH,
PAK3, CERS2, PES1, PGAP1, ZNF713, N4BP2L2, P4HB, ZC2HC1A, AKT1, ZSCAN30, ZNF891, CHMP4B, PCDHA4, CSRNP3, ARF3, KMT2C, MYO1C, FRK, AKT1S1, TKT, PFN1, OAZ1, RER1, HNRNPL, ZNF37BP,
ZDHHC15, LAMP1, CORO1B, FAM228B, CAPZB, TRIM28, HTN1, MYT1L, MAP2, YKT6, NME2, TUT4, ATAT1, SLC4A2, SLC39A7, ASTN2, NFE2L1, INPPL1, CLASP2, CHD9, SANBR, KIAA0408, TMED9, ESRRA, MINK1,
LASP1, ATAD3A, FER, RPL8, MDM4, NOL4, BAG6, ANKRD12, GRINA, VARS1, USP33, ZNF598, ZNF793, PPP1R14B, ACTN1, NOP9, NOVA1, EIF3B, CRMP1, ASXL3, ZNF431, CARM1, DCC, RPS6KA4, AP2M1,
ERF, RPL12, REV3L, CTDNEP1, ELAVL4, PPP6R1, ASB3, AHCY, HNRNPAB, WNK3, TPD52L2, NXNL2, KCNV1, PRKACA, ZNF37A, ZNF626, CRTAP, ATXN7L3, MYEF2, ADAMTSL3, CFAP69, ZNF519, CCDC122, ZNF382, SSTR2,
GIPC1, KIDINS220, LHFPL5, SEC61A1, ACTN4, ZFP14, ZFHX4, MAZ, CCDC88A, BRWD1, CAPN1, SMG5, PKM, TMSB15A, ZBTB8B, PHB1, CSNK1G2, ATP9B, SCAF1, KLF16, KIAA1328, CCDC144A, ANKRD36B, CXADR, KMT2E,
ADRM1, BSG, CANT1, ZNF529, DAZAP1, SMARCD2, PSMD3, SH3BP5L, ZNF286B, SART1, ZYX, BPTF, TAOK2, ARID4A, NBEA, HNRNPUL1, ARID1B, POU5F2, LCOR, TMEM212, CFL1, CEP170, TFE3, ZNF791, PRRC2A,
MRPL12, ZNF460, ORC4, UGGT2, PLCB3, FAM227A, ANXA11, MAP2K2, SLFN12L, EFCAB6, TMC2, DVL1, ATRX, DAAM1, LINC02210, KIF1C, NIBAN2, RNFT2, ZDHHC5, MFN2, ZNF737, TBC1D32, TCAF2, MAP3K13, EPC1,
RGS17, TEX9, RAD23B, AGO3, LMAN2, FAM120A, GNG2, PGAP6, ICA1L, KATNBL1, SYNE2, S100A11, LMNB2, CALR, ARID4B, FAM221A, INF2, ANKRD36C, TAGLN2, ZNF280D, IFT81, SLCO5A1, PNPLA6, NCLN, CLPTM1L,
HDLBP, FBXO15, ADAM15, GDAP1, SFT2D2, PKN1, DDHD1, UBE2M, ZNF480, GATAD2A, TLN1, AP2S1, ITGB5, BEX1, UBE2Q2P2, EIF3G, SCYL1, MTA2, GNAI2, RUNX1T1, SLC27A4, GTF2IRD2, TMEM259, TULP4, SLC52A2
